Organism: Xenopus laevis
Source: Alliance of Genome Resources disease annotations
Evidence codes: IEA electronic annotation

Associated genes (2):
- ptprc.L (protein tyrosine phosphatase, receptor type C L homeolog): implicated via orthology, IEA based on PTPRC (Hsa)
- ptprc.S (protein tyrosine phosphatase, receptor type C S homeolog): implicated via orthology, IEA based on PTPRC (Hsa)

Disease: severe combined immunodeficiency 105
A severe combined immunodeficiency that is characterized by onset of recurrent infections in early infancy and that has material basis in homozygous or compound heterozygous mutation in the PTPRC gene on chromosome 1q31.
Identifier: DOID:0061074
Synonyms: IMD105; IMMUNODEFICIENCY 105
Parent terms: is a autosomal recessive disease; is a severe combined immunodeficiency
